PMC5108608 F1
Homo sapiens, Enrichr library PFOCR Pathways 2023

Study: PMC5108608
Set type: genes read from a pathway figure of a published paper
Resource: https://pfocr.wikipathways.org/

Genes (13):
- PIGQ (phosphatidylinositol glycan anchor biosynthesis class Q)
- TGFB2 (transforming growth factor beta 2)
- GPC3 (glypican 3)
- MYC (MYC proto-oncogene, bHLH transcription factor)
- SMAD3 (SMAD family member 3)
- GPI (glucose-6-phosphate isomerase)
- RAC1 (Rac family small GTPase 1)
- BAD (BCL2 associated agonist of cell death)
- SMAD2 (SMAD family member 2)
- PDK1 (pyruvate dehydrogenase kinase 1)
- MMP9 (matrix metallopeptidase 9)
- SMAD4 (SMAD family member 4)
- PTEN (phosphatase and tensin homolog)
